Organism: Acinetobacter baumannii AB5075
Source: iModulonDB, dataset precise139
Method: independent component analysis of an RNA expression compendium
Expression variance explained: 5.37%

Member genes:
- ABUW_0628: peroxidase [Post-translational modification, protein turnover,and chaperones]
- ABUW_1286: hypothetical protein
- ABUW_1466: hypothetical protein [Function unknown]
- ABUW_1467: acyl-CoA dehydrogenase [Lipid transport and metabolism]
- ABUW_1468: LmbE-like protein [Cell wall/membrane/envelope biogenesis]
- ABUW_1469: methyltransferase type 12 [Translation, ribosomal structure and biogenesis]
- ABUW_1470: glycosyl transferase, family 2 [Cell wall/membrane/envelope biogenesis]
- ABUW_1471: hypothetical protein [Function unknown]
- ABUW_1495: hypothetical protein
- ABUW_1631: hypothetical protein [Function unknown]
- ABUW_1632: hypothetical protein [Cell wall/membrane/envelope biogenesis]
- ABUW_1633: hypothetical protein [Cell motility]
- ABUW_1634: hypothetical protein [Function unknown]
- ABUW_1651: hypothetical protein
- ABUW_1657: hypothetical protein
- ABUW_1659: hypothetical protein
- ABUW_1663: hypothetical protein
- ABUW_1761: hypothetical protein [Function unknown]
- ABUW_1891: ThiJ/PfpI domain protein [Function unknown]
- ABUW_2052: fimbrial subunit [Cell motility]
- ABUW_2058: hypothetical protein [Function unknown]
- ABUW_2060: hypothetical protein
- ABUW_2064: hypothetical protein
- ABUW_2065: hypothetical protein
- ABUW_2321: hypothetical protein
- ABUW_2433: KGG domain-containing protein
- ABUW_2434: hypothetical protein
- ABUW_2435: oxidoreductase [Lipid transport and metabolism]
- katE (ABUW_2436): catalase [Energy production and conversion]
- ABUW_2437: heme oxygenase-like protein [Function unknown]
- cinA1 (ABUW_2438): competence/damage-inducible protein CinA [Function unknown]
- ABUW_2439: hypothetical protein
- ABUW_2440: surface antigen
- ABUW_2441: hypothetical protein
- ABUW_2442: hypothetical protein
- ABUW_2443: hypothetical protein
- ABUW_2553: hypothetical protein
- ABUW_2594: glutathione-dependent formaldehyde dehydrogenase [Amino acid transport and metabolism]
- ABUW_2621: hypothetical protein
- ABUW_2672: hypothetical protein
- ABUW_2673: hypothetical protein
- ABUW_2679: hypothetical protein [Function unknown]
- ABUW_2684: phage putative head morphogenesis protein [Function unknown]
- ABUW_2685: hypothetical protein
- ABUW_2686: hypothetical protein
- ABUW_2703: hypothetical protein
- otsB (ABUW_3122): trehalose-phosphatase [Carbohydrate transport and metabolism]
- otsA (ABUW_3123): trehalose-6-phosphate synthase [Carbohydrate transport and metabolism]
- ABUW_3322: hypothetical protein
- ABUW_3575: hypothetical protein [Function unknown]

iModulon: GacA-GacS iModulon
Regulator: ABUW_1645
Function: iModulon associated with decreased activity in GacA mutant - potential stationary phase response
Category: Virulence
Overlap with the known regulon: precision 48%, recall 21%
